Schopf-Schulz-Passarge syndrome
Homo sapiens, Alliance of Genome Resources disease annotations

An ectodermal dysplasia characterized by multiple eyelid apocrine hidrocystomas, palmoplantar keratoderma, hypotrichosis, hypodontia and nail dystrophy that has material basis in homozygous or compound heterozygous mutation in the WNT10A gene on chromosome 2q35.

Identifier: DOID:0111647
Synonyms: eccrine tumors-ectodermal dysplasia; eccrine tumors with ectodermal dysplasia; keratosis palmoplantaris-cystic eyelids-hypodontia-hypotrichosis syndrome; keratosis palmoplantaris with cystic eyelids, hypodontia, and hypotrichosis; palmoplantar hyperkeratosis-cystic eyelids-hypodontia-hypotrichosis syndrome; palmoplantar keratoderma-cystic eyelids-hypodontia-hypotrichosis syndrome
Parent terms: is a autosomal dominant disease; is a anodontia; is a ectodermal dysplasia; is a eyelid benign neoplasm; is a palmoplantar keratosis; is a hypotrichosis
Evidence codes: IAGP association of genotype and phenotype

Associated genes (1):
- WNT10A (Wnt family member 10A): implicated, IAGP
